mitochondrial fission
Saccharomyces cerevisiae S288C, Gene Ontology annotations

The division of a mitochondrion within a cell to form two or more separate mitochondrial compartments.

Identifier: GO:0000266
Synonyms: mitochondrial division
Parent terms: is a mitochondrion organization; is a organelle fission
Child terms with annotated genes: mitochondrial membrane fission (1)
Aspect: biological process
Evidence codes: IBA biological aspect of ancestor; IDA direct assay; IEA electronic annotation; IGI genetic interaction; IMP mutant phenotype; IPI physical interaction; TAS traceable author statement

Genes annotated directly (10):
- ATG44 (mitofissin): involved in, IMP (part of mitophagy) PMID:37192628
- CAF4 (Caf4p): involved in, IMP PMID:16009724; IPI with FIS1 PMID:16009724; IPI with MDV1 PMID:16009724; IPI with DNM1 PMID:16009724; 2 more
- DNM1 (dynamin-related GTPase DNM1): involved in, IGI with FZO1 PMID:10559943; IMP PMID:10559943; TAS PMID:21170049; IDA PMID:23530241; 2 more
- ECM19 (Ecm19p): acts upstream of or within, IGI with FZO1, CAF4, MDV1 PMID:41269904
- FIS1 (Fis1p): involved in, IMP PMID:11038182; IMP PMID:11038183; IEA; IBA
- MDM36 (Mdm36p): involved in, IMP PMID:20505073
- MDV1 (Mdv1p): involved in, IMP PMID:11038180; IMP PMID:11038182; IPI with DNM1 PMID:11038182; IMP PMID:11038183; 3 more
- NUM1 (Num1p): involved in, IMP PMID:17336903
- RPN11 (proteasome regulatory particle lid subunit RPN11): involved in, IMP PMID:19773362
- SAR1 (Arf family GTPase SAR1): involved in, IGI with FIS1 PMID:27101143; IGI with DNM1 PMID:27101143

Further genes annotated to more specific terms (1):
MFI2
